Organism: Homo sapiens
Source: Harmonizome dataset CTD Gene-Disease Associations
Set type: disease
Association: gene-disease associations by manual literature curation
Measurement: association by literature curation

Genes (29):
CCND1 ANGPT2 GJA4 PLCG1 TEK CTNNB1 CSF3 KDR PTPRB VEGFC VEGFA MYC TP53 FLT1 HRAS KRAS JUN COL18A1 CYP2E1 CCNB1 EZH2 GSTM1 CCNG1 E2F1 ST3GAL5
TOP2A MDM2 CDKN1A DNMT1

Gene set: Hemangiosarcoma
A malignant tumor arising from the endothelial cells of the blood vessels. Microscopically, it is characterized by frequently open vascular anastomosing and branching channels. The malignant cells that line the vascular channels are spindle or epithelioid and often display hyperchromatic nuclei. Angiosarcomas most frequently occur in the skin and breast. Patients with long-standing lymphedema are at increased risk of developing angiosarcoma. (Experimental Factor Ontology, EFO_0003968)
Link: http://ctdbase.org/detail.go?type=disease&acc=MESH:D006394
